ADAM28 (Homo sapiens): relations recorded in curated interaction databases

ADAM28 interacts with ITGA4 (HPRD) [PMID 11724793]; PLAU (IntAct/BioGRID) [PMID 32296183]; SENP2 (BioGRID) [PMID 29969578].